positive regulation of exocytosis
Caenorhabditis elegans, Gene Ontology annotations

Any process that activates or increases the frequency, rate or extent of exocytosis.

Identifier: GO:0045921
Synonyms: up regulation of exocytosis; up-regulation of exocytosis; upregulation of exocytosis
Parent terms: is a regulation of exocytosis; is a positive regulation of secretion by cell
Regulates: positively regulates exocytosis
Child terms with annotated genes: positive regulation of regulated secretory pathway (1)
Aspect: biological process
Evidence codes: IBA biological aspect of ancestor; IMP mutant phenotype

Genes annotated directly (2):
- aex-6 (small monomeric GTPase): involved in, IBA
- gcy-9 (Receptor-type guanylate cyclase gcy-9): involved in, IMP (part of detection of carbon dioxide; part of detection of chemical stimulus involved in sensory perception; occurs in BAG; has input flp-17) PMID:24240097

Further genes annotated to more specific terms (1):
- rbf-1 (Rabphilin-1)
